Organism: Homo sapiens
Source: miEAA, NPInter precursor

microRNAs (1):
- hsa-mir-150

microRNA set: NONHSAG054375
